Organism: Homo sapiens
Source: Enrichr library Enrichr Libraries Most Popular Genes
Set type: genes that appear most often in gene set libraries or data types
Resource: http://amp.pharm.mssm.edu/Enrichr

Genes (163):
ACAT1, ACAT2, ACOT1, ACSBG1, ACSBG2, ACSL1, ACSL3, ACSL4, ACSL5, ACSL6, ACSS1, ACSS2, ACSS3, ADA, ADH1B, ADSL, ADSS1, ADSS2, AFMID, AK1, AK2, AK3, AK5, AK7, AK8,
ALDH2, ALDH3A2, ALDOA, ALDOB, ALDOC, ATP5F1A, ATP5F1B, ATP5F1C, ATP5F1D, ATP5F1E, ATP5ME, ATP5MF, ATP5MG, ATP5MGL, ATP5PB, ATP5PD, BCKDHA, BCKDHB, CDA, CDIPT, CMPK1, CMPK2, CTPS1, CTPS2, CYP51A1,
DBT, DCK, DHCR24, DHCR7, DHTKD1, DLD, DMAC2L, DTYMK, EBP, FADS2, FDFT1, GCK, GMPS, GPI, GUK1, HAAO, HMGCR, HMGCS1, HMGCS2, HSD17B7, IDI1, IDI2, IDO1, IDO2, IMPDH1,
IMPDH2, INPP5A, INPP5B, INPP5D, INPP5F, INPP5J, INPP5K, INPPL1, IPMK, IPPK, ITPKA, ITPKB, ITPKC, KMO, KYNU, LBR, LSS, MAOA, MINPP1, MSMO1, MTHFD1, MTMR14, MTMR3, MVD, MVK,
NME1, NME3, NME4, NME5, NME6, NME7, NSDHL, NT5C2, NT5E, NTPCR, OCRL, PGM1, PGM2, PGM3, PI4K2A, PI4K2B, PI4KA, PI4KB, PIP4K2A, PIP4K2B, PIP4K2C, PIP4P1, PIP4P2, PIP5K1A, PIP5K1B,
PIP5K1C, PIP5KL1, PLCB1, PLCB2, PLCB3, PLCB4, PLCD1, PLCD3, PLCD4, PLCE1, PLCG1, PLCG2, PLCH1, PLCH2, PLCZ1, PMVK, PNP, PTEN, RBP1, RBP4, RBP5, RRM1, RRM2, RRM2B, SACM1L,
SC5D, SCP2, SHMT1, SHMT2, SLC27A2, SQLE, SYNJ1, SYNJ2, TDO2, TM7SF2, TPI1, TYMS, XDH

Gene list: HumanCyc 2015
